Phenotype: Small finger
Species: Homo sapiens
Database: Human Phenotype Ontology gene annotations
Description: Significant reduction in both length and girth of the finger compared to the contralateral finger, or alternatively, compared to a typical finger size for an age-matched individual.
Identifier: HP:0030033
Parent terms: is a Aplasia/Hypoplasia of fingers

Genes with this phenotype in their diseases (2):
- KCNJ2 (potassium inwardly rectifying channel subfamily J member 2): Andersen-Tawil syndrome (OMIM:170390, 1/2)
- IHH (Indian hedgehog signaling molecule): acrocapitofemoral dysplasia (OMIM:607778)
